Gene list: PMC3921136-CIN-13-2014-021-s001.pdf-175-RUNX2 RUNX2
Species: Homo sapiens
Database: Enrichr library Rummagene transcription factors
Study: PMC3921136
Set type: gene sets mined from supplementary tables of open-access papers
Resource: https://rummagene.com/

Genes (66):
- SACM1L (SAC1 like phosphatidylinositide phosphatase)
- S100A7A (S100 calcium binding protein A7A)
- S100A7 (S100 calcium binding protein A7)
- SAA4 (serum amyloid A4, constitutive)
- SAG (S-antigen visual arrestin)
- S100A2 (S100 calcium binding protein A2)
- RWDD2A (RWD domain containing 2A)
- RWDD3 (RWD domain containing 3)
- SAE1 (SUMO1 activating enzyme subunit 1)
- RXRG (retinoid X receptor gamma)
- S100A10 (S100 calcium binding protein A10)
- RXFP3 (relaxin family peptide receptor 3)
- SAC3D1 (SAC3 domain containing 1)
- SAAL1 (serum amyloid A like 1)
- RXRA (retinoid X receptor alpha)
- SALL1 (spalt like transcription factor 1)
- S100A8 (S100 calcium binding protein A8)
- RXFP1 (relaxin family peptide receptor 1)
- S1PR4 (sphingosine-1-phosphate receptor 4)
- S100A16 (S100 calcium binding protein A16)
- SAA1 (serum amyloid A1)
- RUVBL1 (RuvB like AAA ATPase 1)
- RYK (receptor like tyrosine kinase)
- S100A13 (S100 calcium binding protein A13)
- SALL3 (spalt like transcription factor 3)
- SALL4 (spalt like transcription factor 4)
- S100A7P3 (S100 calcium binding protein A7 pseudogene 3)
- S100A11 (S100 calcium binding protein A11)
- RYR2 (ryanodine receptor 2)
- SAMD4B (sterile alpha motif domain containing 4B)
- S100G (S100 calcium binding protein G)
- RYR3 (ryanodine receptor 3)
- S100A1 (S100 calcium binding protein A1)
- S100A3 (S100 calcium binding protein A3)
- SAMD3 (sterile alpha motif domain containing 3)
- S1PR1 (sphingosine-1-phosphate receptor 1)
- S100Z (S100 calcium binding protein Z)
- SAFB2 (scaffold attachment factor B2)
- RYR1 (ryanodine receptor 1)
- SAMD10 (sterile alpha motif domain containing 10)
- S100A6 (S100 calcium binding protein A6)
- SAA2 (serum amyloid A2)
- RUSC2 (RUN and SH3 domain containing 2)
- SAMD4A (sterile alpha motif domain containing 4A)
- SACS (sacsin molecular chaperone)
- RWDD2B (RWD domain containing 2B)
- S100B (S100 calcium binding protein B)
- S100A5 (S100 calcium binding protein A5)
- SAMD13 (sterile alpha motif domain containing 13)
- S1PR2 (sphingosine-1-phosphate receptor 2)
- RWDD4 (RWD domain containing 4)
- S1PR5 (sphingosine-1-phosphate receptor 5)
- S100A4 (S100 calcium binding protein A4)
- RYBP (RING1 and YY1 binding protein)
- RUSC1 (RUN and SH3 domain containing 1)
- SAFB (scaffold attachment factor B)
- SNTN (sentan, cilia apical structure protein)
- S100PBP (S100P binding protein)
- S1PR3 (sphingosine-1-phosphate receptor 3)
- SAMD14 (sterile alpha motif domain containing 14)
- S100A14 (S100 calcium binding protein A14)
- RUVBL2 (RuvB like AAA ATPase 2)
- RUNX3 (RUNX family transcription factor 3)
- RXFP2 (relaxin family peptide receptor 2)
- RWDD1 (RWD domain containing 1)
- S100A9 (S100 calcium binding protein A9)
